GO term: COPII-coated ER to Golgi transport vesicle
Species: Danio rerio
Database: Gene Ontology annotations
Description: A vesicle with a coat formed of the COPII coat complex proteins. The COPII coat complex is formed by the Sec23p/Sec24p and the Sec13p/Sec31p heterodimers. COPII-associated vesicles transport proteins from the rough endoplasmic reticulum to the Golgi apparatus (anterograde transport).
Identifier: GO:0030134
Synonyms: COPII-associated ER to Golgi transport vesicle; COPII-associated vesicle; COPII-coated vesicle
Parent terms: is a coated vesicle
Child terms with annotated genes: ER to Golgi transport vesicle membrane (19)
Aspect: cellular component
Evidence codes: IBA biological aspect of ancestor; IEA electronic annotation; ISS sequence or structural similarity

Genes annotated directly (2):
- klhl12 (kelch like family member 12): is active in, IBA | located in, ISS; IEA
- sec31a (SEC31 homolog A, COPII coat complex component): located in, ISS

Genes annotated directly: is active in, IBA (9):
- lman2 (lectin, mannose binding 2)
- ergic1 (endoplasmic reticulum-golgi intermediate compartment 1)
- tmed2 (transmembrane p24 trafficking protein 2)
- yif1b (Yip1 interacting factor homolog B (S. cerevisiae))
- tmed6 (transmembrane p24 trafficking protein 6)
- yif1a (Yip1 interacting factor homolog A (S. cerevisiae))
- ergic2 (ERGIC and golgi 2)
- ergic3 (ERGIC and golgi 3)
- tmed7 (transmembrane p24 trafficking protein 7)

Further genes annotated to more specific terms (16):
sec24a sec24d slc30a5 sec23a sec22ba sec31b scap sec24c pef1 si:dkey-9k7.3 vma21 sec22bb sec24b vti1a sec16a sec23b
